Organism: Homo sapiens
Source: Enrichr library Jensen COMPARTMENTS
Set type: proteins located in a subcellular compartment
Resource: http://compartments.jensenlab.org/

Genes (68):
ACAN, ADGRB1, AKT1, ALOX15, ARF3, BCAR1, BMERB1, BMP1, CALCR, CAND2, CAVIN2, CCL18, CCN1, CD44, CD47, CD9, CGN, COL4A2, CRK, CXADR, DOCK1, DUOXA1, EGF, F2R, FGFR1,
FHL2, FLNA, FLNB, GAS6, HADH, HGF, HOXD3, ISM1, ITGA3, ITGAV, ITGB5, JMJD6, KDR, L1CAM, LIN28A, MERTK, MET, MFGE8, MMP9, MSX2, PADI3, PAK4, PALLD, PLAU, PLAUR,
PSEN2, PTK2, PXN, RAP2B, RTN4R, SERPINE1, SLC7A11, SNRPB, SPP1, SRC, TGFB1, TGFBI, TNFRSF14, TOX4, TUBB4A, VAV2, VEGFA, VTN

Gene set: Integrin alphav-beta5 complex
